Organism: Homo sapiens
Source: miEAA, miRPathDB Reactome mature

microRNAs (3):
hsa-miR-4765, hsa-miR-149-5p, hsa-miR-34a-5p

microRNA set: LRR FLII-interacting protein 1 (LRRFIP1) activates type I IFN production
